Organism: Mus musculus
Source: miEAA, GO Annotations indirect mature

microRNAs (13):
mmu-miR-181b-5p mmu-miR-181d-5p mmu-miR-301b-3p mmu-miR-149-5p mmu-miR-384-3p mmu-miR-24-3p mmu-miR-181c-5p mmu-let-7b-5p mmu-miR-19b-3p mmu-miR-30e-5p mmu-miR-664-3p mmu-miR-15a-5p mmu-miR-181a-5p

microRNA set: apical ectoplasmic specialization (GO:0061831)
